# GO0055009 atrial cardiac muscle tissue morphogenesis

Organism: Homo sapiens
Source: miEAA, miRWalk GO mature

microRNAs (4):
hsa-miR-148b-3p, hsa-miR-181a-5p, hsa-miR-335-5p, hsa-miR-877-5p
